# thromboxane receptor activity

Organism: Canis lupus familiaris
Source: Gene Ontology annotations
Aspect: molecular function
Evidence codes: IEA electronic annotation

Combining with a thromboxane (TXA) to initiate a change in cell activity.

Genes annotated directly (1):
- TBXA2R (thromboxane A2 receptor): enables, IEA

Identifier: GO:0004960
Synonyms: TXA receptor activity
Parent terms: is a prostanoid receptor activity
Child terms with annotated genes: thromboxane A2 receptor activity (1)
